Transcription factor: ZSCAN23 (zinc finger and SCAN domain containing 23)
Species: Homo sapiens
Database: ChEA3 tissue library, muscle
Content: genes co-expressed with the factor in samples of this tissue

Co-expressed genes (300):
PMS2P2, RP5-874C20.8, AD000671.6, H2BP2, CCDC134, KLHL35, AL358852.1, VN2R19P, AC006427.2, RP11-589N15.1, RP11-347H15.2, TMCC1P1, LONRF2P2, EXOC5P1, MARK3P3, RP1-261G23.4, RETN, MSGN1, P2RY12, SFTPA1, PCMTD1P7, AC003002.4, DNAJB5P1, RP11-342F17.2, OR7E148P,
PRSS57, RP11-511I11.1, CYP2D7, GSTA9P, TRGV10, F9, RP11-1K3.1, AC010522.1, RP11-259P6.3, GYPB, RP5-1132H15.3, CR1L, HBZ, C19orf44, CTD-2213F21.1, CAPSL, C2CD4B, C19orf81, RP1-169K13.3, RP11-318A15.7, RFESD, RBM14-RBM4, HOXA10-HOXA9, RP11-567M21.3, XXBAC-BPG248L24.12,
HPCA, FRMPD2B, C9, NPM1P14, PMS2P7, FDXACB1, SMIM21, SCGN, CTD-2554C21.1, ARHGAP11B, CD80, SDR16C5, H4C9, SEPTIN7P3, TUBA5P, FRMD7, ABCB5, RPS3P7, CCDC142, RP11-475E11.9, C8orf44-SGK3, CHST8, CTD-2349B8.1, CYP2C8, H2BC6,
AHSP, ADGRE3, RP11-729L2.2, PANO1, CYB5D2, NEK8, ZIC4, THAP12P7, TRMT10A, RP5-875O13.7, P2RY13, GFRAL, HPGDS, DNAI7, H1-12P, CEP83, UST, UBTFL11, CATIP, AC104389.1, RP11-490K7.4, EPHX3, RP11-301M17.1, QRICH1, VSIG8,
LNP1, FOXD4L1, ADGRF3, ZNF628, DNAJC17, CTD-3105H18.16, H2AC25, SLC16A14, METTL14, WRAP53, IP6K2, TEX22, SCUBE2, AC018755.18, MAGED4, IL23A, H2BC15, CCAR1, HES7, KCNJ1, TEFM, RP11-744K17.8, RTL1, H2AC12, AC003002.6,
RBMX, MFSD8, RANBP1, SYCP3, RP11-174O3.3, H4C16, ZBED8, POU3F1, NEMP2, NOP58, AC008686.1, ZNF474, ATRIP, H2BC18, H3C6, WBP1, H2BC7, CCNB3, RYKP1, SMG8, RBAK-RBAKDN, TRO, UBAP2, DKC1, CCDC28A-AS1,
SNHG33, B9D1, RP11-701H24.9, RP11-1305N21.3, MRPL55, DBP, ACTRT3, CTC1, SLC9B1, RP11-834C11.7, FUT2BP, SEPTIN7P9, HEMGN, MTERF2, GYPA, FRS2, TMEM107, LRRC37A9P, CDPF1, CCDC188, CTD-2245F17.3, RP11-74C1.2, GNL3, CEP170P1, AC007906.1,
BOLA1, CETN3, RPL21, ANKRD34A, MTCO1P11, RP11-342F17.1, PAQR5, SKIDA1, AGAP14P, GSTCD, TEX56P, S100A12, BPIFB1, SLU7, PPP4R3B, NCF1B, KDM4D, ZNF566, NPHP3-ACAD11, CTD-3092A11.1, H2BC8, GRM3, C12orf57, CSKMT, ZNF696,
IWS1, NOP56, CPA5, CDC5L, TMC5, H4C5, TTPA, PGAM1P5, RP11-488L18.4, GBP1P1, ZSCAN5A, POP4, ZBED8L, SETP5, HSD17B7P2, PSG11, HBE1, SUGP1, AGTR2, CLDND2, PROCA1, SOX3, RP11-54D18.2, ARHGEF40, RPS3AP12,
BLTP3A, RPS2P45, DLX6, C10orf55, AP4S1, H3C10, ATXN7L1, CCDC89, DDX39B, PCNX2, SCAND3, ZNF2, BTN2A2, HDX, HES1, EIF4A2, LRRC36, PABPC5, OR7E13P, SEMA4A, GDF9, NUDT4B, NUDT4P2, CDC42SE1, DNASE1L2,
ZC3H11B, ARHGEF33, SCNN1G, USP43, TUBBP1, TBC1D23, LRRIQ3, BTN2A3P, GPR156, AC083899.1, SOWAHA, SPAG6, MAGIX, SYS1-DBNDD2, CACYBPP2, RAB4B-EGLN2, CCNL1, RDH5, ODAD4, ELMO3, AKAP3, LBX2, H2BC12L, LRRC37A3, SLC27A2,
H2AC17, WDR74, AC004980.7, DAAM1, C16orf54, PRPF3, PMS2CL, TAF1D, H3C13, PSPH, H4C11, G2E3, GFAP, GCM1, ARHGAP19-SLIT1, MTRNR2L3, H4C8, CFAP210, TPTE2P5, ZNF730, ZNF763, COL6A4P2, EFHB, U91328.2, ZNF586
